# basal protein localization (GO:0045175)

Organism: Drosophila melanogaster
Source: FlyEnrichr library GO Biological Process 2018
Set type: genes annotated to a Gene Ontology biological process

Genes (12):
- baz (bazooka)
- Crag (Calmodulin-binding protein related to a Rab3 GDP/GTP exchange protein)
- dlg1 (discs large 1)
- flfl (falafel)
- insc (inscuteable)
- jar (jaguar)
- l(2)gl (lethal (2) giant larvae)
- pins (partner of inscuteable)
- Ptpa (Phosphotyrosyl phosphatase activator)
- Rab10 (Rab10)
- scrib (scribble)
- Smn (survival motor neuron)
